Organism: Mus musculus
Source: CellMarker 2.0
Tissue: Kidney
Condition: normal

Marker genes (2):
- Slc34a1 (solute carrier family 34 (sodium phosphate), member 1): experiment (PMID 33859189)
- Slc5a2 (solute carrier family 5 (sodium/glucose cotransporter), member 2): experiment (PMID 33859189)

Cell type: Proximal convoluted tubular cell, Kidney
Papers: Single cell regulatory landscape of the mouse kidney highlights cellular differentiation programs and disease targets. Nature communications 2021 (PMID 33859189)
